Gene list: ATF4 activates genes
Species: Homo sapiens
Database: Harmonizome dataset Reactome Pathways 2014
Link: http://www.reactome.org/PathwayBrowser/#/R-HSA-380994
Set type: pathway

Genes (25):
ASNS, ATF3, ATF4, ATF6, CCL2, CXCL8, DCP2, DDIT3, DIS3, EXOSC1, EXOSC2, EXOSC3, EXOSC4, EXOSC5, EXOSC6, EXOSC7, EXOSC8, EXOSC9, HERPUD1, IGFBP1, KHSRP, NFYA, NFYB, NFYC, PARN
